ORC6
Homo sapiens, Harmonizome dataset NURSA Protein-Protein Interactions

origin recognition complex, subunit 6. The origin recognition complex (ORC) is a highly conserved six subunit protein complex essential for the initiation of the DNA replication in eukaryotic cells. Studies in yeast demonstrated that ORC binds specifically to origins of replication and serves as a platform for the assembly of additional initiation factors such as Cdc6 and Mcm proteins. The protein encoded by this gene is a subunit of the ORC complex. Gene silencing studies with small interfering RNA demonstrated that this protein plays an essential role in coordinating chromosome replication and segregation with cytokinesis. [provided by RefSeq, Oct 2010] (NCBI Entrez Gene Database, 23594)

Link: http://www.ncbi.nlm.nih.gov/gene/23594
Set type: interacting protein
Association: protein-protein associations by co-occurrence of proteins in complexes recovered using IP-MS
Measurement: protein complex by immuno-precipitation followed by mass spectrometry

Genes (1):
SLX9
